Organism: Homo sapiens
Source: MSigDB 2026.2.Hs, GO biological process

Members (44):
RPTOR, TREM2, BEND3, SRC, VCP, ADCY10, HIF1A, UCHL1, INSR, MTOR, PFKFB4, PINK1, MLXIPL, PID1, SLC4A4, PPARA, TIGAR, MLST8, ZBTB20, IL4, TAFAZZIN, ARNT, PRKAA2, NDUFC2, PFKFB1,
MAP2K1, GUCA1ANB-GUCA1A, IFNG, PRXL2C, PSEN1, TMSB4X, GUCA1A, HNF1A, STAT3, IGF1, P2RX7, ENO1, APP, PFKFB2, PRKN, PRKAA1, GAPDHS, INS, PFKFB3

Gene set: GOBP_POSITIVE_REGULATION_OF_NUCLEOTIDE_METABOLIC_PROCESS
positive regulation of nucleotide metabolic process
Exact source: GO:0045981
